Kinase: CDK11B (cyclin dependent kinase 11B)
Organism: Homo sapiens
Source: KEA3, mentha library
Content: binding partners from mentha

Interacting proteins (46):
AP2M1 AP3D1 AP4M1 CCND3 CDC37 CDK11A CDK11B CDK7 CDK8 CSNK2A2 DDX41 EIF3F ESR1 FGF8 H1-4 HSP90AA1 HSPA4 HSPA8 JMJD6 KAT7 KMT2E MEPCE MSN PAK1 PIN1
PNKP POU2F1 RANBP9 RAP1A RARA RBM25 RNPS1 RPS27A RSBN1 SF1 TGM2 TPPP URM1 VDR YWHAB YWHAE YWHAG YWHAQ YWHAZ ZNF221 ZRSR2
